Organism: Homo sapiens
Source: Gene Ontology annotations
Aspect: biological process
Evidence codes: IC inferred by curator; IDA direct assay; IEA electronic annotation; IGI genetic interaction; IMP mutant phenotype; ISS sequence or structural similarity; TAS traceable author statement

Genes annotated directly (16):
- GRB10 (growth factor receptor bound protein 10): involved in, IDA PMID:15060076
- ROBO1 (roundabout guidance receptor 1): involved in, IMP PMID:21385766
- MIR10A (microRNA 10a): involved in, IGI with RNAcentral:URS000058760A_9606 (occurs in endothelial cell of umbilical vein) PMID:22955733
- VEGFB: involved in, IDA PMID:18259607
- IL1B (interleukin 1 beta): involved in, IC PMID:12958148
- HIF1A (hypoxia inducible factor 1 subunit alpha): involved in, IC PMID:12958148; IC PMID:8756616
- PRKCB (protein kinase C beta): involved in, ISS; IEA
- ARNT (aryl hydrocarbon receptor nuclear translocator): involved in, IC PMID:8756616
- MIR10B (microRNA 10b): involved in, IGI with RNAcentral:URS000016D2D4_9606 (occurs in endothelial cell of umbilical vein) PMID:22955733
- PRKD2 (protein kinase D2): involved in, IMP PMID:19001381
- MT3 (metallothionein 3): involved in, IDA (occurs in endothelial cell; occurs in cerebral cortex) PMID:18295594
- VTN (vitronectin): involved in, TAS PMID:19267251
- MIR1224 (microRNA 1224): involved in, IDA (occurs in endothelial cell of umbilical vein; part of positive regulation of sprouting angiogenesis) PMID:28717225
- ITGB3 (integrin subunit beta 3): involved in, TAS PMID:19267251
- ITGA5 (integrin subunit alpha 5): involved in, TAS PMID:19267251
- MIR296 (microRNA 296): involved in, IDA (occurs in brain microvascular endothelial cell) PMID:18977327

GO term: positive regulation of vascular endothelial growth factor receptor signaling pathway
Any process that activates or increases the frequency, rate or extent of vascular endothelial growth factor receptor signaling pathway activity.
Identifier: GO:0030949
Synonyms: positive regulation of vascular endothelial growth factor receptor signalling pathway; positive regulation of VEGF receptor signaling pathway; positive regulation of VEGF receptor signalling pathway; up regulation of vascular endothelial growth factor receptor signaling pathway; up-regulation of vascular endothelial growth factor receptor signaling pathway; upregulation of vascular endothelial growth factor receptor signaling pathway
Parent terms: is a positive regulation of signal transduction; is a regulation of vascular endothelial growth factor receptor signaling pathway
Regulates: positively regulates vascular endothelial growth factor receptor signaling pathway
